Organism: Caenorhabditis elegans
Source: WormCat

Genes (4):
ran-1, ran-2, ran-3, ran-5

Category: Signaling: small GTPase: Ran
